Organism: Bos taurus
Source: Gene Ontology annotations
Aspect: molecular function
Evidence codes: IEA electronic annotation; ISS sequence or structural similarity

Genes annotated directly (3):
- DTD1: enables, IEA; ISS
- DTD2: enables, IEA
- E1BF78: enables, IEA

GO term: D-aminoacyl-tRNA deacylase activity
Catalysis of the reaction: a D-aminoacyl-tRNA + H2O = a D-alpha-amino acid + a tRNA + H+.  Removal of a D-amino acid from a charged tRNA.
Identifier: GO:0051499
Parent terms: is a aminoacyl-tRNA deacylase activity
Child terms with annotated genes: D-tyrosyl-tRNA(Tyr) deacylase activity (2)
